Organism: Homo sapiens
Source: Harmonizome dataset CCLE Cell Line Gene Expression Profiles
Set type: cell line
Association: gene-cell line associations by differential expression of gene across cell lines
Measurement: gene expression by microarray

High expression (442):
FABP1, ASB4, DMRTB1, CATSPERZ, EFNA2, LINC00615, CLCN1, DDIT4L, FTHL17, SLC39A5, PPP1R36, SFI1, QNG1, PCSK9, SDHAF3, HFE, NOXO1, CT83, AGR3, CYP2C19, SLC10A2, TMEM213, REC114, DDX53, OR7C1,
PIGR, ATP6V0A4, GSKIP, COQ2, NPC1L1, SOD1, KRTCAP3, LOC388942, CYP2C18, SULT1C2, NAT8B, SREBF1, LRRCC1, GIPC2, SIAE, TKFC, AGR2, LOC100506125, BCL6B, NAT2, CD68, NPY1R, GLS2, TTLL9, METAP1,
PAGE1, DHRS4-AS1, C8orf82, LINC03040, NOTCH4, CASK, FABP6, AXDND1, SLC28A2, B3GALT5, HNF4G, EMX1, C8G, CSTB, TNRC18, ZNRF2, LDHD, METTL27, ZNF503-AS1, PPDPFL, SFTA2, SACS-AS1, MMACHC, CYP2C9, LOC100287896,
CYSTM1, AHCYL2, PLLP, MAGEC2, NKAIN3, CRYL1, UBXN10, GAGE1, MUC2, SOCS6, MOGAT2, ALOX15B, CARNMT1, CFAP47, MAGIX, CIAO2A, POMC, FUT6, GGT6, ATP9B, PF4, RBM47, C7orf33, PGGT1B, ELMO3,
MST1, CES2, LOC284837, MYRFL, IPMK, LOC100506271, DTWD2, JMJD8, HPSE, RILP, SDHD, DQX1, CBX8, SLC44A4, LRRC73, RSPH1, MAGEB2, MTNR1A, IYD, ANKRD34C, FOXH1, HNF4A, ANO7, MAGEA1, EFNA3,
FUT3, MCU, C4orf33, ACE, CYP1A2, SCD, SPATA18, MIB2, SPINK4, AK7, HGF, LOC100505851, ACRBP, APEH, BTBD16, PEX7, TBC1D12, GJD4, TUBAL3, OIT3, SLC10A1, SLCO1B3, HYAL1, MRPL2, C1orf210,
CEACAM7, DECR1, MUCL3, PRRT1, TCAM1P, HSD17B4, TACR2, THTPA, SUMF2, SEPSECS, HSPA4L, PRXL2B, EHHADH, ASL, SPINK7, WSCD2, ATP5F1D, PPCS, NDUFA5, GPRIN3, MUC17, CYC1, NOS3, EPHA1, CALCOCO2,
UST, SSX1, CRADD, SGPP2, RPL30, SUCLG2, PKN3, PIWIL1, PFKFB2, SLC25A10, FAM81A, CAPN12, NUDT6, TLX1, SNX13, MOB3B, RPL22L1, BROX, NEIL2, CHAC2, THAP5, ANXA13, MIOX, PON2, ALDOB,
CLDN3, NHERF4, PIPOX, GUCY2C, CSTF2, SRL, LGALS4, THEM6, LOC100506999, CDNF, C4orf36, TMEM64, PPP1R1B, TGM7, CCK, MTFMT, LOC100506082, LOC100128164, KRT82, TNFRSF11A, BTNL8, KLHL35, FAHD1, CDC42EP1, FAM171A1,
F12, SRC, LENG9, CHCHD10, AKAP14, COQ4, ZMYND12, ITPKA, PPA2, LINC00112, XAB2, LRRC49, NAT1, SPTBN5, MPDU1, SLC39A4, ACSM3, HOXA13, PANK1, COQ9, FASTK, TBL2, VSIG2, TRPM5, TMEM139,
HIRA, CISD3, B3GAT1-DT, PRR15, SETD9, SRD5A3, DGAT1, AHR, C9orf152, MPST, LOC100507642, RIDA, ZBTB7A, SERPINA4, HOXC11, PLBD1, HES1, PRR22, NOS1AP, RDH12, ABHD12B, OR1Q1, MINK1, LOC113230, CLDN18,
PIGF, KLF3, DUS4L, TTC38, LPAR5, TRIM24, IHH, SMIM15, CCDC25, SNORA71B, DHRS11, RYR2, SIGMAR1, HEPH, ZNF488, CIMAP1A, INO80C, ABLIM2, MYL11, ZNF204P, ATP10B, HLCS, LRRC66, NR1I2, MMP28,
MTA2, SLC35A3, TMEM220, SYPL1, NLRP4, SLC33A2, NIPAL2, GSTK1, MROH2A, PLS1, SDHAF4, RNF149, MYO1A, ATP5IF1, MT1G, CPS1, ABHD14A, TIPE1, TIRAP, ACADS, INTS1, TESC, LEFTY1, CRACR2B, LOC100505727,
LOC401068, PKDCC, PAFAH2, CES3, CALML4, TSPAN13, COMTD1, CLNK, LOC100507501, COX5A, SLC16A9, MUC13, AKR1C4, NAF1, FAM3D, CHUK, GATA5, IQGAP2, LPCAT3, GATA4, CA2, SLC29A2, AVPR1A, NUDT12, TRAV39,
PLA2G3, REPIN1, ADAMTSL5, HOTTIP, NPY5R, UQCR11, MAOB, ERN2, INO80, INSIG1, PPP1R16A, NXPH4, AMN, NUTM1, GSR, PEX11G, SVOP, BAAT, ITPK1, GCFC2, NPAS2, CTNNA3, TMEM102, DMTN, TTLL6,
HDHD3, ECH1, PF4V1, CTSE, KCNQ4, FA2H, C5orf58, TMEM141, TNK2, PRR15L, HSBP1L1, FPGT, GLTPD2, HOXB9, LOC100506405, DYNC2I2, HSD17B2, MRPL50, SPINK13, BAHCC1, TMEM179B, TNK1, ALOX12B, CACNA1F, TMEM38B,
FBXO16, TBC1D8B, OVOL1, BHLHE41, KIRREL3-AS3, OMA1, PDK4, ARHGAP12, BMP10, TLN2, LGALS2, SLC25A40, FUOM, FBXL15, EXOC1, CARM1, C6orf136, CYP51A1, VPS52, SLC4A4, ATG2B, RORC, ACTR3B, SNORC, ABCA2,
ADGRE2, ADGRG5, PPP4R3C, SMPD3, FGFR4, PBK, NR1H3, PECR, GCAT, AKR7A3, ACE2, SSX3, TP73, PAQR8, SLC44A5, GLOD4, ASB12

Low expression (281):
TSPYL4, ABCC5, WDR54, SUCO, NR1D2, NVL, TSPYL2, TCEA2, ABCA8, PRKD3, ICE1, MSANTD3, SEC63, FAH, CUL4B, CHST14, ESD, HSPH1, DHX40, RAB3GAP2, TXNDC9, MCRIP1, NXPH2, CROT, TMEM67,
UBE2E1, MAGED2, COMMD7, LTN1, P2RX4, CBX6, SENP7, CLIC4, PURA, SWAP70, HMX2, EFHC1, NME7, RNF180, RPE65, PPM1K, MORC2-AS1, MSANTD4, KLC1, MOB1B, LOC100506172, LINC00290, ZNF518A, UBE2Q2, SMAP1,
TP53BP1, GRAMD1A, BBS10, RDX, ZFC3H1, WDR35, FNBP1, HSDL1, KIFAP3, MYL6B, PFN2, UTP14C, MYRIP, FKRP, L3MBTL3, TDRD9, LOC100505784, RRAGC, NAP1L2, PKIG, TMOD2, KDM5A, TTLL1, DPF2, H2AC16,
SCMH1, NKAIN3, SETX, CCDC3, LRRC63, TEX29, WDR26, TACC1, KPNA3, OTULINL, WASF1, CERS5, ZNF512B, PGS1, ZNF579, REV1, IPO7, TBC1D19, TUBA1A, DKFZP434J0226, CDH12, IL26, LOC441666, BRWD3, AGPAT4-IT1,
DROSHA, NAT14, UTS2B, DTD1, GLYR1, GNPDA2, LIG4, DSPP, KRABD4, ICA1L, IMPACT, CD2BP2, TERB2, CBX5, MLH1, MYO5A, ZBTB37, NIPSNAP3A, WIPI1, UBE2U, ZKSCAN7, LITAF, SPAG9, GPR18, ANO5,
DDX27, MED1, OXCT1, BTN2A2, ATOH7, KLHL5, CAB39L, PHF20L1, CD96, TIGIT, AGO4, SEMA4F, GOSR2, LRIF1, RNASEH2B, ZSCAN26, ZC2HC1A, ZNF449, ARL13B, POP4, DNTTIP2, KCTD10, SENP5, GLIS1, FAM117A,
ZNF251, ASXL1, MAPRE1, MNS1, UBE2E2, CLTC-IT1, KATNAL1, MAN1C1, MKX, SLC38A7, CDC42EP3, RNF14, ZNF605, GZF1, SGTB, ZNF473CR, TLR7, DPEP2, LDHB, TP53TG1, SULT1C4, CEP85L, LOC646214, UNC45B, ATM,
CA10, FZD2, RNF115, DENND5A, GPR85, ZBTB10, TBCB, PGBD1, BEX3, SYCE3, MBL2, BIRC2, MED13, ABCF1, RAB3GAP1, C19orf18, BSDC1, POLR3C, TNFRSF17, GOLIM4, LHCGR, BAG6, COL21A1, UCHL3, RTL8A,
TRAV27, MTERF1, ZNF420, EPM2AIP1, ZNF75A, LY6G6D, PRNP, ELOVL5, SHC4, C1orf52, PCYOX1L, KCTD7, RGS18, SERPINF1, NUBPL, DMAP1, SEPTIN3, RP1, RTF2, SPIRE1, ZP1, GGH, DZANK1, SCNN1D, ARMCX3,
DHRSX, HOXD9, OSER1, SOSTDC1, CALHM3, MLLT11, TYW2, TBCEL, PHYHIP, ADD3, HIP1, FAM229B, TPH2, PLEKHH2, SIX3, ZNF805, RBM27, TCTN1, ZNF480, NXPE3, FMO3, ZFYVE16, ZNF821, ASPA, COL15A1,
ORAI2, AP1M1, PLEKHG2, LINC00347, DDX46, BTG4, PPP1R18, WHR1, CARS2, CALHM5, TTLL11, NPHP1, PTPN1, SLC4A1AP, PIP4P2, STEAP1B, SERINC3, TUG1, TPT1-AS1, TPTE2P6, THAP2, PRG4, CNTLN, GTF2F1, LOC100130856,
IFRD1, CBFA2T3, GK, AMMECR1L, LTO1, MIPOL1

Set: IM95
cell line derived from stomach (Cancer Cell Line Encyclopedia)
